GO term: TOR signaling
Species: Saccharomyces cerevisiae S288C
Database: Gene Ontology annotations
Description: The series of molecular signals mediated by TOR (Target of rapamycin) proteins, members of the phosphoinositide (PI) 3-kinase related kinase (PIKK) family that act as serine/threonine kinases in response to nutrient availability or growth factors.
Identifier: GO:0031929
Synonyms: target of rapamycin signaling pathway; target of rapamycin signalling pathway; TOR signal transduction; TOR signaling pathway; TOR signalling pathway
Parent terms: is a intracellular signal transduction
Child terms with annotated genes: TORC1 signaling (5); TORC2 signaling (6)
Aspect: biological process
Evidence codes: IBA biological aspect of ancestor; IEA electronic annotation; IGI genetic interaction; IMP mutant phenotype; IPI physical interaction; NAS non-traceable author statement

Genes annotated directly (24):
- AVO1 (Avo1p): involved in, NAS PMID:14736892
- AVO2 (Avo2p): involved in, NAS PMID:14736892
- BIT61 (Bit61p): involved in, NAS PMID:14736892
- KOG1 (ubiquitin-binding TORC1 subunit KOG1): involved in, NAS PMID:14736892; IEA; IBA
- KSP1 (putative serine/threonine protein kinase KSP1): involved in, IMP PMID:22043304; IPI with KOG1 PMID:22043304
- LST8 (TOR complex subunit LST8): involved in, IMP PMID:12719473; NAS PMID:14736892; IEA; IBA
- MDS3 (Mds3p): involved in, IMP PMID:20457806
- OMA1 (metalloendopeptidase): involved in, IMP PMID:27325672
- PPH21 (phosphoprotein phosphatase 2A catalytic subunit PPH21): involved in, NAS PMID:15689491
- PPH22 (phosphoprotein phosphatase 2A catalytic subunit PPH22): involved in, NAS PMID:15689491
- RRD1 (peptidylprolyl isomerase RRD1): involved in, NAS PMID:15689491
- RRD2 (peptidylprolyl isomerase RRD2): involved in, NAS PMID:15689491
- SAP190 (Sap190p): involved in, IMP PMID:15367655
- SIT4 (type 2A-related serine/threonine-protein phosphatase SIT4): involved in, NAS PMID:15689491
- SLM1 (phosphatidylinositol 4,5-bisphosphate-binding protein): involved in, IPI with BIT2, BIT61 PMID:15689497; IPI with AVO2 PMID:15689497; IEA
- SLM2 (phosphatidylinositol 4,5-bisphosphate-binding protein): involved in, IPI with BIT2, BIT61 PMID:15689497; IPI with AVO2 PMID:15689497; IEA
- STM1 (Stm1p): involved in, IMP PMID:16580682
- TAP42 (Tap42p): involved in, NAS PMID:15689491; IBA
- TCO89 (Tco89p): involved in, NAS PMID:14736892; IEA
- TIP41 (Tip41p): involved in, IBA
- TOR1 (phosphatidylinositol kinase-related protein kinase TOR1): involved in, IMP PMID:12719473; NAS PMID:14736892; IMP PMID:8186460; IEA
- TOR2 (phosphatidylinositol kinase-related protein kinase TOR2): involved in, IMP PMID:12719473; NAS PMID:14736892; IMP PMID:8186460; IEA
- TSC11 (TORC2 complex subunit TSC11): involved in, NAS PMID:14736892; IEA
- VPS64 (Vps64p): involved in, IGI with TOR2 PMID:23625923

Complexes and other annotated entities (6):
- TAP42-RRD2-PPH22 phosphatase complex: involved in, NAS PMID:15689491
- TORC1 serine/threonine-protein kinase complex, TOR2 variant: involved in, NAS PMID:14736892
- TAP42-RRD1-SIT4 phosphatase complex: involved in, NAS PMID:15689491
- TAP42-RRD2-PPH21 phosphatase complex: involved in, NAS PMID:15689491
- TORC2 complex: involved in, NAS PMID:14736892
- TORC1 serine/threonine-protein kinase complex, TOR1 variant: involved in, NAS PMID:14736892

Further genes annotated to more specific terms (4):
AAG1, BIT2, EGO2, YPK3
